negative regulation of extrinsic apoptotic signaling pathway in absence of ligand
Rattus norvegicus, Gene Ontology annotations

Any process that stops, prevents or reduces the frequency, rate or extent of extrinsic apoptotic signaling pathway in absence of ligand.

Identifier: GO:2001240
Synonyms: negative regulation of extrinsic apoptotic signalling pathway in absence of ligand
Parent terms: is a negative regulation of signal transduction in absence of ligand; is a negative regulation of extrinsic apoptotic signaling pathway; is a regulation of extrinsic apoptotic signaling pathway in absence of ligand
Regulates: negatively regulates extrinsic apoptotic signaling pathway in absence of ligand
Aspect: biological process
Evidence codes: IEA electronic annotation; IMP mutant phenotype; ISO sequence orthology

Genes annotated directly (4):
- Agap2 (ArfGAP with GTPase domain, ankyrin repeat and PH domain 2): involved in, IMP PMID:18469807
- Fyn (FYN proto-oncogene, Src family tyrosine kinase): involved in, IMP PMID:18469807
- Map2k5 (mitogen activated protein kinase kinase 5): involved in, IMP PMID:20551324
- Snai2 (snail family transcriptional repressor 2): acts upstream of or within, ISO | involved in, ISO

Genes annotated directly: involved in, IEA; ISO (6):
Csf2, Gata1, Klf4, Ripk1, Tert, Tnf

Genes annotated directly: acts upstream of or within, ISO (14):
Bcl2 Bcl2l10 Col2a1 Ctnna1 Cx3cl1 Cx3cr1 Eya1 Fgf10 Gas1 Gfral Il7 Prdx2 Sgk3 Stradb

Genes annotated directly: involved in, ISO (9):
- Gdnf (glial cell derived neurotrophic factor)
- Hspa1a (heat shock protein family A (Hsp70) member 1A)
- Hspa1b (heat shock protein family A (Hsp70) member 1B)
- Il1b (interleukin 1 beta)
- Mapk7 (mitogen-activated protein kinase 7)
- Mcl1 (MCL1 apoptosis regulator, BCL2 family member)
- Nrg1 (neuregulin 1)
- Pf4 (platelet factor 4)
- Unc5b (unc-5 netrin receptor B)
